PD080979
Homo sapiens, Probes & Drugs

Targets (6):
- CDK5 (cyclin dependent kinase 5): biochemical pActivity 5.12
- CDK5R1 (cyclin dependent kinase 5 regulatory subunit 1): biochemical pActivity 5.12
- CLK1 (CDC like kinase 1): biochemical pActivity 7.06
- DYRK1A (dual specificity tyrosine phosphorylation regulated kinase 1A): biochemical pActivity 6.72
- GSK3-BETA: biochemical pActivity 5.66
- GSK3A (glycogen synthase kinase 3 alpha): biochemical pActivity 5.66
